microRNA set: bubble DNA binding (GO:0000405)
Species: Rattus norvegicus
Database: miEAA, GO Annotations indirect mature

microRNAs (1):
rno-miR-141-3p
